GO term: larval heart development
Species: Drosophila melanogaster
Database: Gene Ontology annotations
Description: The process whose specific outcome is the progression of the larval heart over time, from its formation to the mature structure. In Drosophila the larval heart (dorsal vessel) is a continuous tube of mesodormal cells that runs beneath the dorsal midline of the epidermis, divided into an anterior aorta and a posterior heart proper.
Identifier: GO:0007508
Parent terms: is a heart development; part of larval development
Aspect: biological process
Evidence codes: IBA biological aspect of ancestor; IMP mutant phenotype

Genes annotated directly (5):
- mys (myospheroid): involved in, IMP PMID:22353787
- Hand (hand): involved in, IMP PMID:16467358
- scb (scab): involved in, IMP PMID:22353787
- loh (lonely heart): involved in, IMP PMID:23874219
- prc (pericardin): involved in, IMP PMID:23874219; IBA
